Organism: Homo sapiens
Source: MSigDB 2026.2.Hs, Human Phenotype Ontology

Members (224):
PLAGL1, ANO5, PAX8, CHCHD10, TCAP, GUSB, AGA, FHL1, ALG6, KCNH1, TRA2B, CCDC47, RASA1, ATP2A1, RNU4-2, STX1A, GTF2IRD2, ALG3, MT-TE, POMGNT1, NKX2-5, PLAAT3, ARHGAP19, CRPPA, MPZ,
SHOX, FOXE1, HELLS, DHX16, PRPS1, SGCB, POMK, BUD23, PPARG, IDUA, SMPD1, NCF1, SETBP1, LARGE1, SMARCA4, LIMK1, POU1F1, PEX1, SMN1, LIPE, BAZ1B, POPDC3, NEK9, IL6ST, PIGW,
HRAS, CDCA7, CLIP2, MED13L, HS2ST1, MEG3, TSHB, SNX14, EIF4H, UNC45B, INPP5E, SMAD4, HMGCR, PROP1, CAV3, TMEM270, FDX2, KCNH5, HESX1, MTMR14, SAA1, ZFP57, TTN, MAN2B1, MYF6,
FKBP6, DMD, KCNJ11, CLCN1, MBD5, AMPD2, ATP6V1B2, CAVIN1, GTF2I, GNS, MAN2C1, SLC26A4, RNF125, IGF2, GNPTAB, SNIP1, TPO, GLB1, LHX4, TBL2, MFN2, GNE, POMT1, ZEB2, AIP,
FIBP, LRRC7, PIK3C2A, HNRNPK, METTL27, WNT5A, FEM1B, LIMS2, DNM2, MICU1, AFF4, SGCG, CUL4B, SLC25A1, POP1, PLEC, CNBP, CPSF3, CAPN3, LHX3, SGCD, CDKN1C, ERLIN2, KDM2B, ARCN1,
SCN4A, PIK3CA, UBE3A, DVL1, IFT140, FOXG1, GMPPB, LAMA2, PQBP1, ARSB, TRIM63, DYSF, RMRP, DNAJC30, DAG1, HSPG2, ATP2A2, KCNQ1OT1, GTPBP1, UHRF1, PTEN, PLIN1, DUOX2, DNMT3B, IPO8,
MAP3K20, PRKAG2, TRAF3IP2, ABCC8, STT3A, ACTB, VPS37D, VPS33A, PMP22, POMT2, HYMAI, NKX2-1, FUCA1, TBCK, PIGS, ZBTB24, CIDEC, SRY, ALG8, HEXB, JAG2, ARID1A, TSHR, RNU2-2, BIN1,
CIZ1, INSR, TG, POLR3A, FKRP, KCNN3, EHMT1, POMGNT2, SPG11, FKTN, GPC3, ARID2, LTBP4, AR, FRG1, SMARCB1, DUOXA2, RFC2, RTL1, DPM3, ROR2, GAA, KCNQ1, ELN, LMNA,
ZFX, KCNA1, VAPB, TRMU, SLC5A5, HSPB8, GTF2IRD1, PSMB8, MSTN, THRA, RYR1, MYH7, SGCA, CACHD1, KCNMA1, IYD, FAM20A, POGZ, GPC4, IDS, GTPBP2, GPR101, DLK1, ATRX

Gene list: HP_SKELETAL_MUSCLE_HYPERTROPHY
Skeletal muscle hypertrophy. Abnormal increase in muscle size and mass not due to training. [https://orcid.org/0000-0002-0736-9199]
Exact source: HP:0003712
